Organism: Homo sapiens
Source: Harmonizome dataset GeneRIF Biological Term Annotations
Set type: biological term
Association: gene-biological term associations from literature-supported statements describing functions of genes
Measurement: association by literature curation

Genes (25):
CD163 AKT1 CXCL12 GYPA PDCD1LG2 SIRPA TNF CXCR4 MPO XIAP TNFSF18 IL10 STAT3 CYP2E1 SLC40A1 NFKB1 AGTR1 IFNG LGALS9 CYP3A4 DCD CHIT1 CAV1 CD274 PTN

Gene set: kupffer
